# RESOKAEMPFEROL

Organism: Homo sapiens
Source: Probes & Drugs

Targets (18):
- CYP2C9 (cytochrome P450 family 2 subfamily C member 9): biochemical pActivity 5.0
- MAPK1 (mitogen-activated protein kinase 1): biochemical pActivity 4.6
- CYP2C19 (cytochrome P450 family 2 subfamily C member 19): biochemical pActivity 4.8
- PIM1 (Pim-1 proto-oncogene, serine/threonine kinase): biochemical pActivity 6.01
- MAPT (microtubule associated protein tau): biochemical pActivity 5.1
- CASP1 (caspase 1): biochemical pActivity 4.8
- FFP: biochemical pActivity 5.45
- MEN1 (menin 1): biochemical pActivity 4.72
- CACNA1C (calcium voltage-gated channel subunit alpha1 C): cellular pActivity 4.56
- CASP7 (caspase 7): biochemical pActivity 4.9
- CYP3A4 (cytochrome P450 family 3 subfamily A member 4): biochemical pActivity 4.4
- HSD17B10 (hydroxysteroid 17-beta dehydrogenase 10): biochemical pActivity 4.55
- ALDH1A1 (aldehyde dehydrogenase 1 family member A1): biochemical pActivity 4.6
- HPGD (15-hydroxyprostaglandin dehydrogenase): biochemical pActivity 4.45
- CYP2D6 (cytochrome P450 family 2 subfamily D member 6 (gene/pseudogene)): biochemical pActivity 4.7
- KMT2A (lysine methyltransferase 2A): biochemical pActivity 4.72
- KDM4E (lysine demethylase 4E): biochemical pActivity 4.5
- LEF: biochemical pActivity 4.5
